Set: TG(16:1(9Z)/20:5(5Z,8Z,11Z,14Z,17Z)/20:1(11Z))
Species: Homo sapiens
Database: Harmonizome dataset HMDB Metabolites of Enzymes
Link: http://www.hmdb.ca/metabolites/HMDB48988
Set type: metabolite
Association: protein-metabolite associations by manual literature curation
Measurement: association by literature curation

Genes (34):
- APOA1 (apolipoprotein A1)
- APOA4 (apolipoprotein A4)
- APOA5 (apolipoprotein A5)
- APOB (apolipoprotein B)
- APOC3 (apolipoprotein C3)
- APOE (apolipoprotein E)
- CD36 (CD36 molecule (CD36 blood group))
- CEL (carboxyl ester lipase)
- CES1 (carboxylesterase 1)
- CETP (cholesteryl ester transfer protein)
- CPT1A (carnitine palmitoyltransferase 1A)
- CPT1B (carnitine palmitoyltransferase 1B)
- CPT2 (carnitine palmitoyltransferase 2)
- DGAT1 (diacylglycerol O-acyltransferase 1)
- DGAT2 (diacylglycerol O-acyltransferase 2)
- LIPA (lipase A, lysosomal acid type)
- LIPC (lipase C, hepatic type)
- LIPE (lipase E, hormone sensitive type)
- LIPF (lipase F, gastric type)
- LIPG (lipase G, endothelial type)
- LPL (lipoprotein lipase)
- MGLL (monoglyceride lipase)
- MOGAT1 (monoacylglycerol O-acyltransferase 1)
- MOGAT2 (monoacylglycerol O-acyltransferase 2)
- MOGAT3 (monoacylglycerol O-acyltransferase 3)
- MTTP (microsomal triglyceride transfer protein)
- P4HB (prolyl 4-hydroxylase subunit beta)
- PLB1 (phospholipase B1)
- PNLIP (pancreatic lipase)
- PNLIPRP1 (pancreatic lipase related protein 1)
- PNLIPRP2 (pancreatic lipase related protein 2 (gene/pseudogene))
- PNPLA3 (patatin like domain 3, 1-acylglycerol-3-phosphate O-acyltransferase)
- PNPLA4 (patatin like domain 4, phospholipase and triacylglycerol lipase)
- SLC27A1 (solute carrier family 27 member 1)
